Mafa (MAF bZIP transcription factor A)
Mus musculus, RegNetwork

Targets (4):
Ins1, Ins2, Pdx1, Psme3
